GO term: fatty acid beta-oxidation
Species: Homo sapiens
Database: Gene Ontology annotations
Description: A fatty acid oxidation process that results in the complete oxidation of a long-chain fatty acid. Fatty acid beta-oxidation begins with the addition of coenzyme A to a fatty acid, and occurs by successive cycles of reactions during each of which the fatty acid is shortened by a two-carbon fragment removed as acetyl coenzyme A; the cycle continues until only two or three carbons remain (as acetyl-CoA or propionyl-CoA respectively).
Identifier: GO:0006635
Parent terms: is a fatty acid catabolic process; is a fatty acid oxidation
Child terms with annotated genes: fatty acid beta-oxidation using acyl-CoA dehydrogenase (11); fatty acid beta-oxidation using acyl-CoA oxidase (14)
Aspect: biological process
Evidence codes: IBA biological aspect of ancestor; IC inferred by curator; IDA direct assay; IEA electronic annotation; IGI genetic interaction; IMP mutant phenotype; ISS sequence or structural similarity; NAS non-traceable author statement; TAS traceable author statement

Genes annotated directly (33):
- PPARD (peroxisome proliferator activated receptor delta): involved in, TAS PMID:15192438; TAS PMID:15803109; ISS; IEA
- CROT (carnitine O-octanoyltransferase): involved in, IDA PMID:21619872; IEA
- MTLN (mitoregulin): involved in, IMP PMID:32243843
- HSD17B10 (hydroxysteroid 17-beta dehydrogenase 10): involved in, IDA PMID:12917011; IEA
- CPT2 (carnitine palmitoyltransferase 2): involved in, IDA PMID:20538056; IBA; IEA
- ACAT1 (acetyl-CoA acetyltransferase 1): involved in, IMP PMID:39841826; IEA
- ECI1 (enoyl-CoA delta isomerase 1): involved in, NAS PMID:7829074; ISS; IBA; IEA
- EHHADH (enoyl-CoA hydratase and 3-hydroxyacyl CoA dehydrogenase): involved in, IDA PMID:15060085; NAS PMID:8188243; ISS; IBA; 1 more
- SCP2 (sterol carrier protein 2): involved in, ISS
- ABCD1 (ATP binding cassette subfamily D member 1): involved in, IDA (has input tetracosanoic acid) PMID:17542813; IGI with UniProtKB:P34230, UniProtKB:P41909 (has input oleate) PMID:18757502; IGI with UniProtKB:P34230, UniProtKB:P41909 PMID:21145416; IMP PMID:23671276; 3 more
- ACAD10 (acyl-CoA dehydrogenase family member 10): involved in, TAS; IEA
- HSD17B4 (hydroxysteroid 17-beta dehydrogenase 4): involved in, IDA PMID:10400999; IDA PMID:10706581; IDA PMID:15060085; IDA PMID:9482850; 2 more
- ACAA2 (acetyl-CoA acyltransferase 2): involved in, IBA; IEA
- CPT1B (carnitine palmitoyltransferase 1B): involved in, TAS PMID:10408760; IEA
- PEX2 (peroxisomal biogenesis factor 2): involved in, IMP PMID:10528859; IMP (has input very long-chain fatty acid) PMID:9765053; IBA
- HADH (hydroxyacyl-CoA dehydrogenase): involved in, IDA PMID:11489939; IBA; IEA
- ABCD3 (ATP binding cassette subfamily D member 3): involved in, IDA PMID:24333844; IGI with ABCD1 (has input tetracosanoic acid) PMID:9425230; IBA
- HADHA (hydroxyacyl-CoA dehydrogenase trifunctional multienzyme complex subunit alpha): involved in, IDA PMID:29915090; IMP PMID:31604922; IEA; IBA
- BDH2 (3-hydroxybutyrate dehydrogenase 2): involved in, IDA PMID:16380372
- DECR1 (2,4-dienoyl-CoA reductase 1): involved in, IDA PMID:15531764; IBA
- HADHB (hydroxyacyl-CoA dehydrogenase trifunctional multienzyme complex subunit beta): involved in, TAS PMID:1550553; IDA PMID:29915090; IBA; IEA
- ADIPOQ (adiponectin, C1Q and collagen domain containing): involved in, ISS; ISS PMID:12368907
- SLC27A2 (solute carrier family 27 member 2): involved in, IDA PMID:10198260
- ECI2 (enoyl-CoA delta isomerase 2): involved in, ISS; IBA; IEA
- ACADM (acyl-CoA dehydrogenase medium chain): involved in, IMP PMID:2393404; IEA
- CPT1A (carnitine palmitoyltransferase 1A): involved in, TAS PMID:7892212; ISS (part of intracellular glucose homeostasis); IEA
- ACAD11 (acyl-CoA dehydrogenase family member 11): involved in, TAS; IEA
- ABCD2 (ATP binding cassette subfamily D member 2): involved in, IGI with UniProtKB:P41909 PMID:21145416; IBA; IEA
- ACAA1 (acetyl-CoA acyltransferase 1): involved in, IMP (has input palmitoyl-CoA) PMID:2365812; IMP PMID:2882519; ISS; IBA
- SLC25A17 (solute carrier family 25 member 17): involved in, IGI with UniProtKB:Q06497 PMID:12445829
- MCAT (malonyl-CoA-acyl carrier protein transacylase): involved in, TAS
- ECHS1 (enoyl-CoA hydratase, short chain 1): involved in, IDA PMID:26251176; TAS PMID:9073515; TAS; IBA; 1 more
- ACADS (acyl-CoA dehydrogenase short chain): involved in, IC PMID:11134486; TAS PMID:8276399

Genes annotated directly: involved in, IBA (4):
- ECHDC2 (enoyl-CoA hydratase domain containing 2)
- ECHDC1 (ethylmalonyl-CoA decarboxylase 1)
- ABCD4 (ATP binding cassette subfamily D member 4)
- AUH (AU RNA binding methylglutaconyl-CoA hydratase)

Genes annotated directly: involved in, IEA (6):
ECH1 ACOX2 ACOX3 ACADVL ACOX1 ACOXL

Complexes and other annotated entities (1):
- Mitochondrial trifunctional enzyme complex: involved in, IDA PMID:29915090

Further genes annotated to more specific terms (10):
- ACADL (acyl-CoA dehydrogenase long chain)
- ACOT8 (acyl-CoA thioesterase 8)
- AMACR (alpha-methylacyl-CoA racemase)
- CRAT (carnitine O-acetyltransferase)
- DECR2 (2,4-dienoyl-CoA reductase 2)
- ETFA (electron transfer flavoprotein subunit alpha)
- ETFB (electron transfer flavoprotein subunit beta)
- ETFDH (electron transfer flavoprotein dehydrogenase)
- GCDH (glutaryl-CoA dehydrogenase)
- IVD (isovaleryl-CoA dehydrogenase)
